GO term: cellular response to carbon dioxide
Species: Saccharomyces cerevisiae S288C
Database: Gene Ontology annotations
Description: Any process that results in a change in state or activity of a cell (in terms of movement, secretion, enzyme production, gene expression, etc.) as a result of a carbon dioxide (CO2) stimulus.
Identifier: GO:0071244
Parent terms: is a response to carbon dioxide; is a cellular response to oxygen-containing compound
Aspect: biological process
Evidence codes: IBA biological aspect of ancestor; IMP mutant phenotype

Genes annotated directly (2):
- CST6 (Cst6p): involved in, IMP PMID:22253597
- NCE103 (carbonate dehydratase NCE103): involved in, IMP PMID:22253597; IBA
